CRTAP
Homo sapiens, miEAA, NPInter mature

microRNAs (10):
- hsa-miR-200b-3p
- hsa-miR-429
- hsa-miR-369-3p
- hsa-miR-629-3p
- hsa-miR-452-3p
- hsa-miR-4314
- hsa-miR-200c-3p
- hsa-miR-4271
- hsa-miR-29a-3p
- hsa-miR-9-3p
